Organism: Drosophila melanogaster
Source: Alliance of Genome Resources disease annotations
Evidence codes: IEA electronic annotation

Associated genes (6):
- alphaTub84B (alpha-Tubulin at 84B): implicated via orthology, IEA based on TUB1 (Sce)
- alphaTub84D (alpha-Tubulin at 84D): implicated via orthology, IEA based on TUB1 (Sce)
- alphaTub85E (alpha-Tubulin at 85E): implicated via orthology, IEA based on TUB1 (Sce)
- alphaTub67C (alpha-Tubulin at 67C): implicated via orthology, IEA based on TUB1 (Sce)
- Dhc64C (Dynein heavy chain 64C): implicated via orthology, IEA based on DYN1 (Sce)
- Wdr62 (WD repeat domain 62): implicated via orthology, IEA based on WDR62 (Hsa)

Further genes annotated to more specific terms (1):
- FIG4 (FIG4 phosphoinositide 5-phosphatase)

Disease: polymicrogyria
A brain disease that is characterized by malformation of the developing brain characterized by abnormal cortical lamination and an unusual folding pattern of the cerebral cortex such that all or part of the brain surface is taken up by an excessive number of small folds (gyri).
Identifier: DOID:0080918
Synonyms: Cerebral Micropolygyria; Cerebral Micropolygyrias; Cerebral Polymicrogyria; Cerebral Polymicrogyrias; Micropolygyria; Micropolygyrias
Parent terms: is a Malformations of Cortical Development, Group III
Child terms with annotated genes: bilateral parasagittal parieto-occipital polymicrogyria (1)
